lysine transport
Bos taurus, Gene Ontology annotations

The directed movement of lysine, 2,6-diaminohexanoic acid, into, out of or within a cell, or between cells, by means of some agent such as a transporter or pore.

Identifier: GO:0015819
Parent terms: is a basic amino acid transport; is a L-lysine transport
Aspect: biological process
Evidence codes: IEA electronic annotation

Genes annotated directly (1):
- SLC7A1 (solute carrier family 7 member 1): involved in, IEA
